Organism: Homo sapiens
Source: miEAA, GO Annotations indirect mature

microRNAs (69):
hsa-miR-16-5p, hsa-miR-197-3p, hsa-miR-204-5p, hsa-miR-211-5p, hsa-miR-2115-5p, hsa-miR-2276-5p, hsa-miR-24-3p, hsa-miR-29b-1-5p, hsa-miR-3120-5p, hsa-miR-3143, hsa-miR-3187-3p, hsa-miR-3613-3p, hsa-miR-3664-5p, hsa-miR-3667-5p, hsa-miR-371a-5p, hsa-miR-371b-5p, hsa-miR-372-5p, hsa-miR-373-5p, hsa-miR-383-3p, hsa-miR-3938, hsa-miR-3977, hsa-miR-411-5p, hsa-miR-4284, hsa-miR-4425, hsa-miR-4432,
hsa-miR-4435, hsa-miR-4486, hsa-miR-450b-3p, hsa-miR-451b, hsa-miR-4522, hsa-miR-4524a-3p, hsa-miR-4524b-3p, hsa-miR-4649-5p, hsa-miR-4668-5p, hsa-miR-4696, hsa-miR-4701-5p, hsa-miR-4755-3p, hsa-miR-508-5p, hsa-miR-5089-5p, hsa-miR-516a-3p, hsa-miR-516b-3p, hsa-miR-543, hsa-miR-548s, hsa-miR-588, hsa-miR-616-5p, hsa-miR-6501-3p, hsa-miR-6510-3p, hsa-miR-6512-3p, hsa-miR-6513-5p, hsa-miR-661,
hsa-miR-6720-5p, hsa-miR-6724-5p, hsa-miR-6728-5p, hsa-miR-6729-5p, hsa-miR-6764-3p, hsa-miR-6773-5p, hsa-miR-6781-5p, hsa-miR-6823-5p, hsa-miR-6824-3p, hsa-miR-6832-3p, hsa-miR-6832-5p, hsa-miR-6849-3p, hsa-miR-6877-5p, hsa-miR-6888-3p, hsa-miR-7162-5p, hsa-miR-766-3p, hsa-miR-769-3p, hsa-miR-7977, hsa-miR-939-3p

microRNA set: peptide deformylase activity (GO:0042586)
